brachydactyly type A1
Xenopus laevis, Alliance of Genome Resources disease annotations

A brachydactyly characterized by rudimentary or fused middle phalanges of all the digits and shortened proximal phalanges of the thumbs and big toes.

Identifier: DOID:0110964
Synonyms: BDA1; Farabee-Type Brachydactyly; SHORT STATURE WITH NONSPECIFIC SKELETAL ABNORMALITIES 2; SNSK2
Parent terms: is a brachydactyly; is a autosomal dominant disease; is a Short stature with nonspecific skeletal abnormalities
Child terms with annotated genes: brachydactyly type A1C (2); brachydactyly type A1D (2)
Evidence codes: IEA electronic annotation

Associated genes (4):
- gdf5.L (growth differentiation factor 5 L homeolog): implicated via orthology, IEA based on GDF5 (Hsa)
- gdf5.S (growth differentiation factor 5 S homeolog): implicated via orthology, IEA based on GDF5 (Hsa)
- ihh.L (indian hedgehog L homeolog): implicated via orthology, IEA based on IHH (Hsa)
- ihh.S (indian hedgehog S homeolog): implicated via orthology, IEA based on IHH (Hsa)

Further genes annotated to more specific terms (2):
bmpr1b.L, bmpr1b.S
